GO term: intracellular sphingolipid homeostasis
Species: Mus musculus
Database: Gene Ontology annotations
Description: A homeostatic process involved in the maintenance of a steady state level of sphingolipids within a cell.
Identifier: GO:0090156
Synonyms: cellular sphingolipid homeostasis
Parent terms: is a intracellular chemical homeostasis; is a lipid homeostasis
Aspect: biological process
Evidence codes: IBA biological aspect of ancestor; IMP mutant phenotype; ISO sequence orthology

Genes annotated directly (6):
- Ormdl2 (ORM1-like 2 (S. cerevisiae)): involved in, IBA
- Atg7 (autophagy related 7): acts upstream of or within, IMP (occurs in liver) PMID:25332431
- Ormdl1 (ORM1-like 1 (S. cerevisiae)): involved in, IBA
- Ormdl3 (ORM1-like 3 (S. cerevisiae)): involved in, IBA
- Abca2 (ATP-binding cassette, sub-family A member 2): involved in, ISO
- Rtn4 (reticulon 4): involved in, IMP PMID:26301690
